histone H3K18cr reader activity
Mus musculus, Gene Ontology annotations

A histone reader that recognizes a histone H3 crotonylated at lysine 18.

Identifier: GO:0140017
Parent terms: is a histone H3 reader activity
Aspect: molecular function
Evidence codes: IEA electronic annotation; ISO sequence orthology

Genes annotated directly (1):
- Brd3 (bromodomain containing 3): enables, IEA; ISO
